Organism: Candida albicans SC5314
Source: Gene Ontology annotations
Aspect: biological process
Evidence codes: IBA biological aspect of ancestor

Genes annotated directly (1):
- CAALFM_C111790WA (bifunctional thymidylate/uridylate kinase): involved in, IBA

GO term: dTDP biosynthetic process
The chemical reactions and pathways resulting in the formation of dTDP, deoxyribosylthymine diphosphate (2'-deoxyribosylthymine5'-diphosphate).
Identifier: GO:0006233
Synonyms: dTDP anabolism; dTDP biosynthesis; dTDP formation; dTDP synthesis
Parent terms: is a pyrimidine deoxyribonucleoside diphosphate biosynthetic process; is a pyrimidine deoxyribonucleotide biosynthetic process; is a dTDP metabolic process
